Phenotype: protein poly-ADP-ribosylation
Species: Danio rerio
Database: ZFIN single-gene phenotypes, by affected structure or process
Description: The transfer of multiple ADP-ribose residues from NAD to a protein amino acid, forming a poly(ADP-ribose) chain.
Identifier: GO:0070212
Synonyms: addition of poly-ADP-ribose to protein; poly(ADP-ribose) addition to protein; protein amino acid poly-ADP-ribosylation; protein poly(ADP-ribose) synthesis
Parent terms: is a post-translational protein modification
Aspect: biological process

Genes whose perturbation gives this phenotype (1):
- cd2ap (CD2 associated protein): (increased occurrence) WT + MO1-cd2ap ZDB-PUB-160722-4
